Organism: Homo sapiens
Source: Harmonizome dataset HMDB Metabolites of Enzymes
Set type: metabolite
Association: protein-metabolite associations by manual literature curation
Measurement: association by literature curation

Genes (77):
- ABCB4 (ATP binding cassette subfamily B member 4)
- APOA5 (apolipoprotein A5)
- ARFGAP1 (ARF GTPase activating protein 1)
- ATP10A (ATPase phospholipid transporting 10A (putative))
- ATP10B (ATPase phospholipid transporting 10B (putative))
- ATP10D (ATPase phospholipid transporting 10D (putative))
- ATP11A (ATPase phospholipid transporting 11A)
- ATP11B (ATPase phospholipid transporting 11B (putative))
- ATP11C (ATPase phospholipid transporting 11C (ATP11C blood group))
- ATP8A1 (ATPase phospholipid transporting 8A1)
- ATP8A2 (ATPase phospholipid transporting 8A2)
- ATP8B1 (ATPase phospholipid transporting 8B1)
- ATP8B2 (ATPase phospholipid transporting 8B2)
- ATP8B3 (ATPase phospholipid transporting 8B3)
- ATP8B4 (ATPase phospholipid transporting 8B4 (putative))
- ATP9A (ATPase phospholipid transporting 9A)
- BDH1 (3-hydroxybutyrate dehydrogenase 1)
- CEPT1 (choline/ethanolamine phosphotransferase 1)
- CHKA (choline kinase alpha)
- CHPT1 (choline phosphotransferase 1)
- CLC (Charcot-Leyden crystal galectin)
- LCAT (lecithin-cholesterol acyltransferase)
- LPCAT1 (lysophosphatidylcholine acyltransferase 1)
- LPCAT2 (lysophosphatidylcholine acyltransferase 2)
- LPCAT3 (lysophosphatidylcholine acyltransferase 3)
- LRAT (lecithin retinol acyltransferase)
- LYPLA1 (lysophospholipase 1)
- LYPLA2 (lysophospholipase 2)
- MOGAT2 (monoacylglycerol O-acyltransferase 2)
- PCTP (phosphatidylcholine transfer protein)
- PCYT1A (phosphate cytidylyltransferase 1A, choline)
- PCYT1B (phosphate cytidylyltransferase 1B, choline)
- PEBP1 (phosphatidylethanolamine binding protein 1)
- PEBP4 (phosphatidylethanolamine binding protein 4)
- PEMT (phosphatidylethanolamine N-methyltransferase)
- PITPNA (phosphatidylinositol transfer protein alpha)
- PITPNB (phosphatidylinositol transfer protein beta)
- PITPNM1 (phosphatidylinositol transfer protein membrane associated 1)
- PITPNM2 (phosphatidylinositol transfer protein membrane associated 2)
- PITPNM3 (PITPNM family member 3)
- PLA2G10 (phospholipase A2 group X)
- PLA2G12A (phospholipase A2 group XIIA)
- PLA2G12B (phospholipase A2 group XIIB)
- PLA2G15 (phospholipase A2 group XV)
- PLA2G1B (phospholipase A2 group IB)
- PLA2G2A (phospholipase A2 group IIA)
- PLA2G2C (phospholipase A2 group IIC)
- PLA2G2D (phospholipase A2 group IID)
- PLA2G2E (phospholipase A2 group IIE)
- PLA2G2F (phospholipase A2 group IIF)
- PLA2G3 (phospholipase A2 group III)
- PLA2G4A (phospholipase A2 group IVA)
- PLA2G4B (phospholipase A2 group IVB)
- PLA2G4C (phospholipase A2 group IVC)
- PLA2G4D (phospholipase A2 group IVD)
- PLA2G4E (phospholipase A2 group IVE)
- PLA2G4F (phospholipase A2 group IVF)
- PLA2G5 (phospholipase A2 group V)
- PLA2G6 (phospholipase A2 group VI)
- PLB1 (phospholipase B1)
- PLCD3 (phospholipase C delta 3)
- PLD1 (phospholipase D1)
- PLD2 (phospholipase D2)
- PLD3 (phospholipase D family member 3)
- PLD4 (phospholipase D family member 4)
- PLD6 (phospholipase D family member 6)
- PLSCR1 (phospholipid scramblase 1)
- PLSCR2 (phospholipid scramblase 2)
- PLSCR3 (phospholipid scramblase 3)
- PLSCR4 (phospholipid scramblase 4)
- PLSCR5 (phospholipid scramblase family member 5)
- PLTP (phospholipid transfer protein)
- PNPLA6 (patatin like domain 6, lysophospholipase)
- PTDSS1 (phosphatidylserine synthase 1)
- SCGB1A1 (secretoglobin family 1A member 1)
- SGMS1 (sphingomyelin synthase 1)
- SGMS2 (sphingomyelin synthase 2)

Set: PC(16:0/18:0)
Link: http://www.hmdb.ca/metabolites/HMDB07970
